Organism: Arabidopsis thaliana
Source: Gene Ontology annotations
Aspect: biological process
Evidence codes: IBA biological aspect of ancestor; IDA direct assay; IEA electronic annotation; IMP mutant phenotype; IPI physical interaction; ISS sequence or structural similarity

Genes annotated directly (34):
- AT5G25500 (exosome complex exonuclease): involved in, IMP PMID:39092566
- WTF1 (Ubiquitin carboxyl-terminal hydrolase family protein): acts upstream of or within, IMP PMID:19251672 | involved in, IBA
- PMH1 (putative mitochondrial RNA helicase 1): involved in, IBA
- AT1G74350 (Intron maturase, type II family protein): involved in, IMP PMID:24506473; ISS
- APO2 (APO RNA-binding protein (DUF794)): involved in, IMP PMID:41560566
- CRS1 (maize chloroplast splicing factor-like protein): acts upstream of or within, IDA PMID:17071648 | involved in, IBA; IEA
- AT5G09315 (vacuolar sorting protein 9 domain protein): involved in, IEA
- EMB976 (Tetratricopeptide repeat (TPR)-like superfamily protein): acts upstream of or within, IMP PMID:32849743
- AT3G27550 (RNA-binding CRS1 / YhbY (CRM) domain protein): involved in, IMP PMID:31359042; IBA
- CFM2 (CRM family member 2): acts upstream of or within, IMP PMID:18065687 | involved in, IBA; IEA
- RAD52-1 (cobalt ion binding protein): involved in, IMP PMID:26048959
- AT5G46920 (Intron maturase, type II family protein): involved in, IMP PMID:19946041; IBA
- AT4G29750 (CRS1 / YhbY (CRM) domain-containing protein): involved in, IBA; IEA
- HSP60 (heat shock protein 60): acts upstream of or within, IPI with ccmFC PMID:30289547
- CFM3A (CRM family member 3A): acts upstream of or within, IMP PMID:18799595 | involved in, IBA; IEA
- EMB25 (DEAD/DEAH box helicase): involved in, IMP PMID:26147377; IMP PMID:28346704
- EMB3123 (PPR containing protein): acts upstream of or within, IMP PMID:22495966 | involved in, IEA; IBA
- OTP51 (endonuclease): acts upstream of or within, IMP PMID:18557832 | involved in, IBA; IEA
- APO1 (APO RNA-binding protein (DUF794)): acts upstream of or within, IMP PMID:21421812
- nMAT1 (Intron maturase, type II family protein): involved in, IMP PMID:16621844; IMP PMID:22429648; IBA
- PMH2 (putative mitochondrial RNA helicase 2): acts upstream of or within, IMP PMID:19960362 | involved in, IBA
- AT5G04050 (RNA-directed DNA polymerase (reverse transcriptase)): involved in, ISS
- emb1138 (DEAD box RNA helicase (RH3)): involved in, IMP PMID:22576849; IMP PMID:41560566; IBA
- CFM3B (CRM family member 3B): involved in, IMP PMID:18799595; IBA; IEA
- AT4G01400 (oligomeric golgi complex subunit-like protein): acts upstream of or within, IMP PMID:30053059
- EMB2729 (Alpha amylase family protein): involved in, IMP PMID:41872179
- AT5G54890 (RNA-binding CRS1 / YhbY (CRM) domain-containing protein): involved in, IEA; IBA
- EMB1865 (CRS1 / YhbY (CRM) domain-containing protein): involved in, IBA; IEA
- CAF1 (RNA-binding CRS1 / YhbY (CRM) domain-containing protein): acts upstream of or within, IDA PMID:17071648 | involved in, IEA; IBA
- AT4G31010 (RNA-binding CRS1 / YhbY (CRM) domain-containing protein): acts upstream of or within, IMP PMID:23646912 | involved in, IEA; IBA
- AT3G16010 (Pentatricopeptide repeat (PPR-like) superfamily protein): acts upstream of or within, IMP PMID:30053059 | involved in, IBA
- AT1G66345 (Pentatricopeptide repeat (PPR) superfamily protein): acts upstream of or within, IMP PMID:30053059
- CAF2 (RNA-binding CRS1 / YhbY (CRM) domain-containing protein): acts upstream of or within, IDA PMID:17071648 | involved in, IEA; IBA
- WTF9 (Ubiquitin carboxyl-terminal hydrolase family protein): acts upstream of or within, IMP PMID:22060106 | involved in, IBA

GO term: Group II intron splicing
The splicing of Group II introns. This occurs by a ribozymic mechanism where the intron sequence forms a distinct 3D structure, characteristic of Group II introns and containing splice site consensus sequences, that is involved in catalyzing the splicing reactions, though protein factors are also required in vivo. Splicing occurs by a series of two transesterification reactions (mechanistically similar to those for splicing of nuclear mRNAs) initiated by a bulged adenosine residue within the intron sequence as the initiating nucleophile. The intron is excised as a lariat.
Identifier: GO:0000373
Parent terms: is a RNA splicing, via transesterification reactions with bulged adenosine as nucleophile
